Gene set: Kelch-containing formin regulatory complex
Species: Homo sapiens
Database: Harmonizome dataset COMPARTMENTS Text-mining Protein Localization Evidence Scores 2025
Link: http://amigo.geneontology.org/amigo/term/GO:1990615
Set type: cellular component
Association: protein-cellular component associations from automated text-mining of biomedical literature
Measurement: association by text-mining

Genes (40):
FAM120C EPRS1 ZNF768 WDR7 PGRMC1 NCOR2 GALK1 SCAMP5 SSBP1 PNRC1 EXTL3 CNTN3 RNF135 NDUFB9 DHRS2 MOBP GUCY2D TBL1X RAD51 POLR1A POLR1B ASZ1 KLC1 COPB1 MDFIC
RAN PPT1 CARD11 PNLIP TNFRSF25 EFNA5 DNAH8 POLI PTK2B CHD7 DHFR NR3C2 FOXM1 TNFRSF10A LOC102724560
